Organism: Homo sapiens
Source: DSigDB
Evidence: text mining of abstracts

Genes named with it (28):
- ABCA1 (ATP binding cassette subfamily A member 1): PMID 23203038, 23087368, 22438852, 21787882, 23738021, 20943191
- AGRP (agouti related neuropeptide): PMID 20526411, 21368010, 23840659, 23781666, 22289885, 22079502
- ALB (albumin): PMID 21668831, 20597048, 20575526, 24894783, 20138081, 21443811
- ATP1B1 (ATPase Na+/K+ transporting subunit beta 1): PMID 22906851, 22459703, 22459703, 21768514, 19949048
- ATP8A2 (ATPase phospholipid transporting 8A2): PMID 20590593, 23285310, 23812880, 20662632, 23517286, 23416050
- CD4 (CD4 molecule): PMID 23242412, 23894442, 19141146, 23658850, 23177811, 22068802
- CDT1 (chromatin licensing and DNA replication factor 1): PMID 20609375, 21282443, 24867970, 24867970, 22123699, 21474609
- CSF2 (colony stimulating factor 2): PMID 22937346, 21431456, 22093149, 21176501, 21304267, 21605027
- CSF3 (colony stimulating factor 3): PMID 21176501, 24479848, 23578560, 21472389, 20840916, 23664600
- CYP51A1 (cytochrome P450 family 51 subfamily A member 1): PMID 20170727, 23979758, 21474609, 22678731, 22615281, 20547793
- CYREN (cell cycle regulator of NHEJ): PMID 22204184, 20367933, 22719129, 24152763, 21678124, 22605604
- DHRS9 (dehydrogenase/reductase 9): PMID 21282443, 24435642, 21474609, 22678731, 24996549, 24819270
- ERG (ETS transcription factor ERG): PMID 23475946, 20170727, 22678731, 20733039, 23629718
- GLI2 (GLI family zinc finger 2): PMID 23796924, 23234235, 20546775, 21854638, 22397756, 23123595
- HBB (hemoglobin subunit beta): PMID 24392166, 24510525, 25101665, 22275830, 22155672, 22130733
- IFNG (interferon gamma): PMID 23381977, 24173812, 20179260, 22421244, 20353472, 20353472
- IL10 (interleukin 10): PMID 21807409, 20850850, 20668544, 23891943, 23357762, 22879460
- IL6 (interleukin 6): PMID 24106515, 22538414, 21968353, 21968353, 23578560, 20412849
- ITS: PMID 20662633, 21438792, 22396802, 23645135, 23615822, 23558007
- KRIT1 (KRIT1 ankyrin repeat containing): PMID 23077129, 20633233, 24789186, 22359155, 21389150, 21895787
- KSR1 (kinase suppressor of ras 1): PMID 24218112, 24789926, 22528077, 23198404, 22700547, 23202847
- LDHA (lactate dehydrogenase A): PMID 21854638, 23885642, 21962925, 20696226, 22703696, 19694765
- OPTN (optineurin): PMID 22459703, 20626764, 22538414, 20970952, 23557927, 23089469
- SERPINF2 (serpin family F member 2): PMID 24939684, 19531098, 21700741, 21900517, 24118107, 20549961
- SLC17A5 (solute carrier family 17 member 5): PMID 21057910, 24373120, 22428214, 24399387, 24894783, 20623750
- SLC7A1 (solute carrier family 7 member 1): PMID 24474018, 22806119, 21570449, 23056752, 21189945, 23612570
- TNF (tumor necrosis factor): PMID 20668544, 23357762, 21616148, 23087368, 19995929, 21968353
- USO1 (USO1 vesicle transport factor): PMID 19946342, 20463605, 20383205, 20190840, 21749589, 22937365

Compound: amphotericin b
